# Lipoid Congenital Adrenal Hyperplasia

Organism: Homo sapiens
Source: Rat Genome Database disease ontology annotations
Evidence codes: EXP inferred from experiment; IAGP association of genotype and phenotype

This disease is caused by a defect in the conversion of cholesterol to pregnenolone, the first step in adrenal and gonadal steroidogenesis. All affected individuals are phenotypic females with a severe salt-losing syndrome that is fatal if not treated in early infancy.

Genes annotated directly (2):
- CYP11A1 (cytochrome P450 family 11 subfamily A member 1): EXP from CTD PMID:11502818
- STAR (steroidogenic acute regulatory protein): EXP from CTD PMID:11502818; IAGP from ClinVar; IAGP from OMIM; 26 more

Identifier: DOID:9003787
Synonyms: adrenal hyperplasia 1; congenital lipoid adrenal hyperplasia; CONGENITAL LIPOID ADRENAL HYPERPLASIA DUE TO STAR DEFICENCY; congenital lipoid hyperplasia of adrenal cortex with male pseudohermaphroditism; LCAH; lipoid CAH
Parent terms: is a congenital adrenal hyperplasia; is a 46, XY Disorders of Sex Development
